# 19341462-SuppTable2 (part 3 of 6)

Organism: Homo sapiens
Source: Enrichr library GeneSigDB
Set type: gene signatures transcribed from tables of published papers
Resource: https://pubmed.ncbi.nlm.nih.gov/22110038/

Genes, continued:
GMCL1, GMDS, GMEB1, GMEB2, GMFB, GMFG, GMIP, GML, GMNN, GMPPA, GMPPB, GMPR, GMPR2, GMPS, GNA11, GNA12, GNA13, GNA14, GNA15, GNAI1, GNAI2, GNAI3, GNAL, GNAO1, GNAQ,
GNAS, GNAT1, GNAT2, GNAZ, GNB1, GNB1L, GNB2, GNB4, GNB5, GNE, GNG10, GNG11, GNG12, GNG13, GNG2, GNG3, GNG4, GNG5, GNG7, GNG8, GNGT1, GNGT2, GNL1, GNL2, GNL3,
GNL3L, GNLY, GNMT, GNPAT, GNPDA1, GNPDA2, GNPNAT1, GNPTAB, GNPTG, GNRH1, GNRH2, GNRHR, GNS, GOLGA1, GOLGA2, GOLGA2P5, GOLGA3, GOLGA4, GOLGA5, GOLGA6B, GOLGA6L2, GOLGA7, GOLGA7B, GOLGA8A, GOLGA8B,
GOLGA8EP, GOLGA8F, GOLGA8G, GOLGB1, GOLIM4, GOLM1, GOLM2, GOLPH3, GOLPH3L, GOLT1A, GOLT1B, GON4L, GON7, GOPC, GORAB, GORASP1, GORASP2, GOSR1, GOSR2, GOT1, GOT1L1, GOT2, GP1BA, GP5, GP6,
GP9, GPA33, GPAA1, GPALPP1, GPAM, GPANK1, GPAT2, GPAT3, GPAT4, GPATCH1, GPATCH11, GPATCH2, GPATCH2L, GPATCH3, GPATCH4, GPATCH8, GPBAR1, GPBP1, GPBP1L1, GPC1, GPC2, GPC3, GPC4, GPC5, GPC6,
GPCPD1, GPD1, GPD1L, GPD2, GPER1, GPHA2, GPHB5, GPHN, GPHRB, GPI, GPIHBP1, GPKOW, GPLD1, GPM6A, GPM6B, GPN1, GPN2, GPN3, GPNMB, GPR101, GPR107, GPR119, GPR12, GPR132, GPR137,
GPR137B, GPR139, GPR141, GPR143, GPR146, GPR148, GPR15, GPR150, GPR151, GPR153, GPR155, GPR156, GPR157, GPR158, GPR15LG, GPR160, GPR161, GPR17, GPR171, GPR173, GPR174, GPR176, GPR179, GPR18, GPR180,
GPR183, GPR19, GPR20, GPR22, GPR25, GPR26, GPR27, GPR3, GPR31, GPR32, GPR34, GPR35, GPR37, GPR37L1, GPR4, GPR45, GPR50, GPR52, GPR55, GPR6, GPR61, GPR62, GPR63, GPR65, GPR68,
GPR75, GPR78, GPR82, GPR83, GPR84, GPR85, GPR87, GPR88, GPRASP1, GPRASP2, GPRASP3, GPRC5A, GPRC5B, GPRC5C, GPRC5D, GPRC6A, GPRIN1, GPRIN2, GPRIN3, GPS1, GPS2, GPSM1, GPSM2, GPSM3, GPT,
GPT2, GPX2, GPX4, GPX5, GPX6, GPX7, GPX8, GRAMD1C, GRAMD2A, GRAMD2B, GRAMD4, GRAP, GRAP2, GRB10, GRB14, GRB2, GRB7, GREB1, GREB1L, GREM1, GREM2, GRHL1, GRHL2, GRHL3, GRHPR,
GRIA1, GRIA2, GRIA3, GRIA4, GRID1, GRID2, GRIK1, GRIK2, GRIK3, GRIK4, GRIK5, GRIN1, GRIN2A, GRIN2B, GRIN2C, GRIN2D, GRIN3A, GRIN3B, GRINA, GRIPAP1, GRK1, GRK2, GRK3, GRK4, GRK5,
GRK6, GRK7, GRM1, GRM2, GRM3, GRM4, GRM5, GRM6, GRM7, GRM8, GRN, GRP, GRPEL1, GRPEL2, GRPR, GRSF1, GRTP1, GRWD1, GSAP, GSC, GSC2, GSDMA, GSDMB, GSDMC, GSDMD,
GSDME, GSE1, GSG1, GSG1L, GSK3A, GSK3B, GSKIP, GSN, GSPT1, GSR, GSS, GSTA2, GSTA3, GSTA4, GSTA5, GSTCD, GSTK1, GSTM1, GSTM3, GSTM4, GSTM5, GSTO1, GSTO2, GSTP1, GSTT1,
GSTT2, GSTZ1, GSX1, GSX2, GTF2A1, GTF2A2, GTF2B, GTF2E1, GTF2E2, GTF2F1, GTF2F2, GTF2H1, GTF2H2C, GTF2H3, GTF2H4, GTF2H5, GTF2I, GTF2IRD1, GTF2IRD2B, GTF3A, GTF3C1, GTF3C2, GTF3C3, GTF3C4, GTF3C5,
GTF3C6, GTPBP1, GTPBP10, GTPBP2, GTPBP3, GTPBP4, GTPBP6, GTPBP8, GTSE1, GTSF1, GTSF1L, GUCA1A, GUCA1B, GUCA1C, GUCA2A, GUCA2B, GUCD1, GUCY1A1, GUCY1A2, GUCY1B1, GUCY1B2, GUCY2C, GUCY2D, GUCY2F, GUF1,
GUK1, GULP1, GUSB, GYG2, GYPA, GYPB, GYPC, GYPE, GYS1, GYS2, GZF1, GZMA, GZMB, GZMH, GZMK, GZMM, H1-1, H1-10, H1-2, H1-3, H1-4, H1-5, H1-6, H1-7, H1-8,
H1-9P, H2AB1, H2AB3, H2AC1, H2AC12, H2AC13, H2AC14, H2AC15, H2AC16, H2AC18, H2AC21, H2AC25, H2AC4, H2AC6, H2AC7, H2AC8, H2AJ, H2AX, H2AZ1, H2AZ2, H2BC1, H2BC10, H2BC11, H2BC12, H2BC12L,
H2BC13, H2BC14, H2BC15, H2BC17, H2BC18, H2BC21, H2BC26, H2BC3, H2BC4, H2BC5, H2BC6, H2BC7, H2BC8, H2BW1, H3-3A, H3-3B, H3-4, H3-5, H3C1, H3C11, H3C12, H3C15, H3C2, H3C3, H3C4,
H3C6, H3C7, H4C1, H4C12, H4C13, H4C14, H4C2, H4C3, H4C4, H4C5, H4C6, H4C7, H4C8, H4C9, H6PD, HAAO, HABP2, HABP4, HACD1, HACD2, HACD3, HACD4, HACE1, HACL1, HACL2,
HADH, HADHA, HAGH, HAGHL, HAL, HAMP, HAND1, HAND2, HAO1, HAO2, HAP1, HAPLN1, HAPLN2, HAPLN3, HAPLN4, HAPSTR1, HARBI1, HARS1, HARS2, HAS1, HAS2, HAS3, HASPIN, HAT1, HAUS1,
HAUS2, HAUS3, HAUS4, HAUS6, HAUS8, HAVCR1, HAVCR2, HAX1, HBB, HBD, HBEGF, HBG1, HBG2, HBP1, HBQ1, HBS1L, HBZ, HCAR1, HCAR2, HCCS, HCFC1, HCFC1R1, HCFC2, HCG27, HCG9,
HCK, HCLS1, HCN1, HCN2, HCN3, HCN4, HCP5, HCRT, HCRTR1, HCRTR2, HCST, HDAC1, HDAC11, HDAC2, HDAC3, HDAC4, HDAC5, HDAC6, HDAC7, HDAC8, HDAC9, HDC, HDDC2, HDDC3, HDGF,
HDGFL1, HDHD2, HDHD3, HDHD5, HDIP1, HDLBP, HDX, HEATR1, HEATR3, HEATR4, HEATR5B, HEATR6, HEATR9, HEBP1, HEBP2, HECA, HECTD1, HECTD2, HECTD3, HECTD4, HECW1, HECW2, HELB, HELLS, HELQ,
HELT, HELZ, HEMGN, HEMK1, HEMK2, HENMT1, HEPACAM, HEPACAM2, HEPH, HERC1, HERC2, HERC3, HERC4, HERC5, HERPUD1, HERPUD2, HES1, HES2, HES3, HES4, HES5, HES6, HES7, HESX1, HEXB,
HEXD, HEXIM1, HEXIM2, HEY1, HEY2, HEYL, HFE, HFM1, HGD, HGF, HGFAC, HGH1, HGS, HHAT, HHATL, HHEX, HHIP, HHIPL1, HHIPL2, HHLA2, HIBADH, HIBCH, HIC1, HIC2, HID1,
HIF1A, HIF1AN, HIF3A, HIGD1A, HIGD1B, HIKESHI, HILPDA, HINFP, HINT1, HINT2, HINT3, HIP1, HIP1R, HIPK1, HIPK2, HIPK3, HIPK4, HIRA, HIRIP3, HIVEP1, HIVEP2, HIVEP3, HJURP, HJV, HK1,
HK2, HK3, HKDC1, HLA-A, HLA-B, HLA-C, HLA-DMA, HLA-DMB, HLA-DOA, HLA-DOB, HLA-DPA1, HLA-DPB1, HLA-DQA1, HLA-DQB1, HLA-DRA, HLA-DRB1, HLA-E, HLA-F, HLA-G, HLCS, HLF, HLTF, HLX, HM13, HMBOX1,
HMBS, HMCES, HMCN1, HMG20A, HMG20B, HMGA1, HMGA2, HMGB1, HMGB2, HMGB3, HMGB4, HMGCL, HMGCLL1, HMGCR, HMGCS1, HMGCS2, HMGN2, HMGN3, HMGN4, HMGN5, HMGXB4, HMHB1, HMMR, HMOX1, HMOX2,
HMX1, HMX2, HNF1A, HNF1B, HNF4A, HNF4G, HNMT, HNRNPA0, HNRNPA1, HNRNPA1L2, HNRNPA2B1, HNRNPA3, HNRNPAB, HNRNPC, HNRNPCL1, HNRNPD, HNRNPDL, HNRNPF, HNRNPH1, HNRNPH2, HNRNPH3, HNRNPK, HNRNPL, HNRNPLL, HNRNPM,
HNRNPR, HNRNPU, HNRNPUL1, HOATZ, HOMER1, HOMER2, HOMER3, HOOK1, HOOK2, HOOK3, HOPX, HORMAD1, HORMAD2, HOXA1, HOXA11, HOXA13, HOXA2, HOXA3, HOXA4, HOXA5, HOXA6, HOXA7, HOXA9, HOXB1, HOXB13,
HOXB2, HOXB4, HOXB5, HOXB6, HOXB7, HOXB8, HOXB9, HOXC10, HOXC11, HOXC12, HOXC13, HOXC6, HOXC8, HOXC9, HOXD1, HOXD10, HOXD11, HOXD12, HOXD13, HOXD3, HOXD4, HOXD8, HOXD9, HP, HP1BP3,
HPCA, HPCAL1, HPCAL4, HPD, HPDL, HPF1, HPGDS, HPN, HPRT1, HPS1, HPS3, HPS4, HPS5, HPSE, HPSE2, HPX, HR, HRAS, HRC, HRG, HRH1, HRH2, HRH3, HRH4, HRK,
HRNR, HROB, HS1BP3, HS2ST1, HS3ST1, HS3ST2, HS3ST3A1, HS3ST3B1, HS3ST4, HS3ST6, HS6ST1, HS6ST2, HSBP1P2, HSCB, HSD11B1, HSD11B1L, HSD11B2, HSD17B1, HSD17B10, HSD17B11, HSD17B12, HSD17B13, HSD17B14, HSD17B2, HSD17B3,
HSD17B4, HSD17B6, HSD17B7, HSD17B8, HSD3B1, HSD3B2, HSD3B7, HSDL1, HSDL2, HSF1, HSF2, HSF2BP, HSF4, HSFY2, HSH2D, HSP90AA1, HSP90AB1, HSP90B1, HSPA12B, HSPA13, HSPA14, HSPA1A, HSPA1B, HSPA1L, HSPA2,
HSPA4, HSPA4L, HSPA5, HSPA6, HSPA8, HSPA9, HSPB1, HSPB2, HSPB3, HSPB7, HSPB8, HSPB9, HSPBAP1, HSPBP1, HSPD1, HSPE1, HSPG2, HSPH1, HTATIP2, HTATSF1, HTN1, HTN3, HTR1A, HTR1B, HTR1D,
HTR1E, HTR1F, HTR2A, HTR2B, HTR2C, HTR3A, HTR3B, HTR3C, HTR3D, HTR3E, HTR4, HTR5A, HTR6, HTR7, HTRA1, HTRA2, HTRA3, HTRA4, HTT, HUNK, HUS1, HUWE1, HVCN1, HYAL1, HYAL2,
HYAL3, HYAL4, HYCC1, HYCC2, HYDIN, HYI, HYKK, HYLS1, HYOU1, IAPP, IARS1, IARS2, IBA57, IBSP, IBTK, ICA1, ICA1L, ICAM1, ICAM2, ICAM3, ICAM4, ICAM5, ICE2, ICMT, ICOS,
ICOSLG, ID1, ID2, ID3, IDE, IDH1, IDH2, IDH3A, IDH3B, IDH3G, IDI1, IDI2, IDNK, IDO1, IDO2, IDS, IDUA, IER2, IER3, IER3IP1, IER5, IER5L, IFI16, IFI27, IFI27L1,
IFI27L2, IFI30, IFI35, IFI44, IFI44L, IFI6, IFIH1, IFIT1, IFIT1B, IFIT2, IFIT3, IFIT5, IFITM1, IFITM2, IFITM5, IFNA10, IFNA13, IFNA14, IFNA16, IFNA17, IFNA2, IFNA21, IFNA4, IFNA5, IFNA6,
IFNA7, IFNA8, IFNAR1, IFNAR2, IFNB1, IFNE, IFNG, IFNGR1, IFNGR2, IFNK, IFNL1, IFNL2, IFNL3, IFNLR1, IFNW1, IFRD1, IFT122, IFT140, IFT172, IFT20, IFT22, IFT25, IFT27, IFT38, IFT43,
IFT46, IFT52, IFT54, IFT56, IFT57, IFT70B, IFT74, IFT80, IFT81, IFT88, IFTAP, IGBP1, IGDCC3, IGDCC4, IGF1, IGF1R, IGF2, IGF2-AS, IGF2BP1, IGF2BP2, IGF2BP3, IGF2R, IGFALS, IGFBP1, IGFBP2,
IGFBP3, IGFBP4, IGFBP6, IGFBP7, IGFBPL1, IGFL1, IGFL2, IGFL3, IGFL4, IGFLR1, IGFN1, IGHMBP2, IGIP, IGLL1, IGSF1, IGSF10, IGSF11, IGSF21, IGSF22, IGSF3, IGSF6, IGSF8, IGSF9, IHH, IHO1,
IK, IKBIP, IKBKB, IKBKE, IKBKG, IKZF1, IKZF2, IKZF3, IKZF4, IKZF5, IL10, IL10RA, IL10RB, IL11, IL11RA, IL12A, IL12B, IL12RB1, IL12RB2, IL13, IL13RA1, IL13RA2, IL15, IL15RA, IL16,
IL17A, IL17B, IL17C, IL17D, IL17F, IL17RA, IL17RB, IL17RC, IL17RD, IL17RE, IL17REL, IL18, IL18BP, IL18R1, IL18RAP, IL19, IL1A, IL1B, IL1R1, IL1R2, IL1RAP, IL1RAPL1, IL1RAPL2, IL1RN, IL2,
IL20, IL20RA, IL20RB, IL21, IL21R, IL22, IL22RA1, IL22RA2, IL23A, IL23R, IL24, IL25, IL26, IL27, IL27RA, IL2RA, IL2RB, IL2RG, IL3, IL31, IL31RA, IL32, IL33, IL33R, IL34,
IL36A, IL36B, IL36G, IL36R, IL36RN, IL37, IL38, IL3RA, IL4, IL4I1, IL4R, IL5, IL5RA, IL6, IL6R, IL6ST, IL7, IL7R, IL9, IL9R, ILDR1, ILDR2, ILF2, ILF3, ILK,
ILKAP, ILRUN, IMMP1L, IMMP2L, IMMT, IMP3, IMP4, IMPA1, IMPA2, IMPACT, IMPDH1, IMPDH2, IMPG1, IMPG2, INA, INAVA, INCA1, INCENP, INF2, ING1, ING2, ING3, ING4, ING5, INHA,
INHBA, INHBB, INHBC, INHBE, INIP, INKA1, INKA2, INMT, INO80, INO80B, INO80C, INO80D, INO80E, INPP1, INPP4A, INPP4B, INPP5A, INPP5B, INPP5D, INPP5E, INPP5F, INPP5K, INPPL1, INS, INSC,
INSIG1, INSIG2, INSL4, INSL5, INSL6, INSM1, INSM2, INSR, INSRR, INTS10, INTS11, INTS12, INTS13, INTS14, INTS15, INTS2, INTS3, INTS4, INTS4P1, INTS6, INTS6L, INTS7, INTS8, INTS9, INTU,
INVS, IP6K1, IP6K2, IP6K3, IPCEF1, IPMK, IPO11, IPO13, IPO4, IPO5, IPO8, IPO9, IPPK, IQCB1, IQCC, IQCE, IQCF1, IQCF2, IQCH, IQCK, IQCN, IQGAP1, IQGAP2, IQGAP3, IQSEC1,
IQSEC2, IQSEC3, IQUB, IRAG1, IRAG2, IRAK1, IRAK1BP1, IRAK2, IRAK3, IRAK4, IREB2, IRF1, IRF2, IRF2BP1, IRF2BP2, IRF2BPL, IRF3, IRF4, IRF5, IRF6, IRF7, IRF8, IRGC, IRGQ, IRS1,
IRS2, IRS4, IRX1, IRX2, IRX2-DT, IRX3, IRX4, IRX5, IRX6, ISCA1, ISCA2, ISCU, ISG15, ISG20, ISG20L2, ISL1, ISL2, ISLR, ISLR2, ISM2, ISOC1, ISOC2, IST1, ISX, ISYNA1,
ITCH, ITFG1, ITFG2, ITGA10, ITGA11, ITGA2, ITGA2B, ITGA3, ITGA4, ITGA5, ITGA6, ITGA7, ITGA8, ITGA9, ITGAD, ITGAE, ITGAL, ITGAM, ITGAV, ITGAX, ITGB1, ITGB1BP1, ITGB1BP2, ITGB2, ITGB3,
ITGB3BP, ITGB4, ITGB5, ITGB6, ITGB7, ITGB8, ITGBL1, ITIH1, ITIH2, ITIH3, ITIH4, ITIH5, ITIH6, ITK, ITLN1, ITLN2, ITM2A, ITM2B, ITM2C, ITPA, ITPK1, ITPKA, ITPKB, ITPKC, ITPR1,
ITPR2, ITPR3, ITPRID1, ITPRID2, ITPRIP, ITPRIPL1, ITSN1, ITSN2, IVD, IVL, IVNS1ABP, IWS1, IYD, IZUMO1, IZUMO2, IZUMO4, JADE1, JADE2, JADE3, JAG1, JAG2, JAGN1, JAK1, JAK2, JAK3,
JAKMIP1, JAKMIP2, JAKMIP3, JAM2, JAM3, JAML, JARID2, JAZF1, JCHAIN, JDP2, JHY, JKAMP, JMJD1C, JMJD4, JMJD6, JMJD7-PLA2G4B, JMJD8, JMY, JOSD1, JOSD2, JPH1, JPH2, JPH3, JPH4, JPT1,
JRK, JRKL, JTB, JUN, JUND, JUP, KAAG1, KALRN, KANK1, KANK2, KANK3, KANK4, KANSL1, KANSL1L, KANSL2, KANSL3, KARS1, KASH5, KAT14, KAT2A, KAT2B, KAT5, KAT6A, KAT6B, KAT7,
KAT8, KATNA1, KATNAL1, KATNAL2, KATNB1, KATNBL1, KATNIP, KAZALD1, KBTBD11, KBTBD12, KBTBD2, KBTBD3, KBTBD4, KBTBD6, KBTBD7, KBTBD8, KCMF1, KCNA1, KCNA10, KCNA2, KCNA3, KCNA4, KCNA5, KCNA6, KCNA7,
KCNAB1, KCNAB2, KCNAB3, KCNB2, KCNC2, KCNC3, KCNC4, KCND1, KCND2, KCND3, KCNE2, KCNE3, KCNE4, KCNE5, KCNF1, KCNG1, KCNG2, KCNG3, KCNG4, KCNH1, KCNH2, KCNH3, KCNH4, KCNH5, KCNH6,
KCNH7, KCNH8, KCNIP1, KCNIP2, KCNIP3, KCNIP4, KCNJ1, KCNJ10, KCNJ11, KCNJ12, KCNJ13, KCNJ14, KCNJ15, KCNJ16, KCNJ2, KCNJ3, KCNJ4, KCNJ5, KCNJ5-AS1, KCNJ6, KCNJ8, KCNJ9, KCNK1, KCNK10, KCNK12,
KCNK13, KCNK15, KCNK16, KCNK17, KCNK18, KCNK2, KCNK3, KCNK4, KCNK5, KCNK6, KCNK7, KCNK9, KCNMA1, KCNMB1, KCNMB2, KCNMB3, KCNMB4, KCNN1, KCNN2, KCNN3, KCNN4, KCNQ1, KCNQ1DN, KCNQ2, KCNQ3,
KCNQ4, KCNQ5, KCNRG, KCNS1, KCNS2, KCNS3, KCNT1, KCNT2, KCNV1, KCTD1, KCTD10, KCTD11, KCTD12, KCTD13, KCTD14, KCTD15, KCTD16, KCTD17, KCTD18, KCTD2, KCTD20, KCTD21, KCTD3, KCTD5, KCTD6,
KCTD8, KCTD9, KDELR1, KDELR2, KDELR3, KDF1, KDM1A, KDM1B, KDM2A, KDM2B, KDM3A, KDM3B, KDM4A, KDM4B, KDM4C, KDM4D, KDM5A, KDM5B, KDM5C, KDM5D, KDM6A, KDM8, KDR, KDSR, KEAP1,
KEL, KERA, KGD4, KHDC1, KHDC3L, KHDC4, KHDRBS1, KHDRBS2, KHDRBS3, KHK, KHNYN, KHSRP, KIAA0040, KIAA0232, KIAA0319, KIAA0319L, KIAA0513, KIAA0586, KIAA0753, KIAA0825, KIAA0930, KIAA1143, KIAA1191, KIAA1217, KIAA1328,
KIAA1586, KIAA175, KIAA1958, KIAA2013, KICS2, KIDINS220, KIF11, KIF12, KIF13A, KIF13B, KIF14, KIF15, KIF16B, KIF17, KIF18A, KIF19, KIF1A, KIF1B, KIF1C, KIF20A, KIF20B, KIF21A, KIF22, KIF23, KIF24,
KIF25, KIF27, KIF2A, KIF2B, KIF2C, KIF3A, KIF3B, KIF3C, KIF4A, KIF5A, KIF5B, KIF6, KIF7, KIF9, KIFAP3, KIFBP, KIFC1, KIFC2, KIFC3, KIN, KIR2DL1, KIR2DL4, KIR2DL5B, KIR3DL1, KIR3DL2,
KIR3DL3, KIR3DP1, KIRREL1, KIRREL2, KIRREL3, KISS1, KISS1R, KIT, KITLG, KIZ, KL, KLB, KLC2, KLC3, KLC4, KLF1, KLF10, KLF11, KLF12, KLF13, KLF14, KLF15, KLF16, KLF17, KLF2,
KLF3, KLF4, KLF5, KLF6, KLF7, KLF8, KLF9, KLHDC1, KLHDC10, KLHDC2, KLHDC3, KLHDC4, KLHDC7A, KLHDC7B, KLHDC8A, KLHDC8B, KLHDC9, KLHL1, KLHL10, KLHL11, KLHL12, KLHL13, KLHL14, KLHL15, KLHL17,
KLHL18, KLHL2, KLHL20, KLHL21, KLHL22, KLHL24, KLHL25, KLHL26, KLHL27, KLHL28, KLHL3, KLHL30, KLHL31, KLHL32, KLHL35, KLHL36, KLHL4, KLHL40, KLHL41, KLHL42, KLHL5, KLHL6, KLHL7, KLHL8, KLK1,
KLK10, KLK11, KLK12, KLK13, KLK14, KLK15, KLK3, KLK4, KLK5, KLK6, KLK7, KLK8, KLKB1, KLRB1, KLRC1, KLRC2, KLRC3, KLRC4, KLRD1, KLRF1, KLRG1, KLRG2, KMO, KMT2A, KMT2C,
KMT2D, KMT2E, KMT5A, KMT5B, KMT5C, KNCN, KNDC1, KNG1, KNL1, KNOP1, KNSTRN, KNTC1, KPNA1, KPNA2, KPNA3, KPNA4, KPNA5, KPNA6, KPNB1, KPRP, KPTN, KRABD2, KRABD3, KRABD4, KRABD5,
KRAS, KRCC1, KREMEN1, KREMEN2, KRI1, KRIT1, KRR1, KRT1, KRT10, KRT12, KRT13, KRT14, KRT15, KRT16, KRT19, KRT2, KRT20, KRT222, KRT23, KRT24, KRT26, KRT27, KRT28, KRT3, KRT31,
KRT32, KRT33A, KRT33B, KRT34, KRT35, KRT36, KRT37, KRT38, KRT39, KRT4, KRT40, KRT5, KRT6A, KRT6B, KRT6C, KRT7, KRT71, KRT72, KRT73, KRT74, KRT75, KRT76, KRT77, KRT78, KRT79,
KRT8, KRT80, KRT82, KRT83, KRT84, KRT85, KRT86, KRT9, KRTAP1-1, KRTAP1-3, KRTAP1-5, KRTAP10-1, KRTAP10-12, KRTAP10-2, KRTAP10-5, KRTAP10-6, KRTAP10-7, KRTAP10-8, KRTAP10-9, KRTAP11-1, KRTAP12-1, KRTAP12-2, KRTAP12-4, KRTAP13-1, KRTAP13-2,
KRTAP13-3, KRTAP13-4, KRTAP15-1, KRTAP17-1, KRTAP19-1, KRTAP19-2, KRTAP19-4, KRTAP19-5, KRTAP19-6, KRTAP19-7, KRTAP2-4, KRTAP20-1, KRTAP20-2, KRTAP21-1, KRTAP21-2, KRTAP22-1, KRTAP23-1, KRTAP26-1, KRTAP3-1, KRTAP3-3, KRTAP4-1, KRTAP4-11, KRTAP4-12, KRTAP4-2, KRTAP4-4,
KRTAP4-5, KRTAP4-7, KRTAP5-1, KRTAP5-10, KRTAP5-11, KRTAP5-2, KRTAP5-3, KRTAP5-6, KRTAP5-7, KRTAP6-1, KRTAP6-2, KRTAP6-3, KRTAP8-1, KRTAP9-2, KRTAP9-7, KRTAP9-8, KRTCAP2, KRTCAP3, KRTDAP, KSR1, KSR2, KTN1, KXD1, KY, KYAT1,
KYAT3, KYNU, L1CAM, L1TD1, L2HGDH, L3HYPDH, L3MBTL1, L3MBTL2, L3MBTL3, L3MBTL4, LA16C-398G5.2, LACC1, LACRT, LACTB, LACTB2, LAD1, LAG3, LAGE3, LAIR1, LAIR2, LALBA, LAMA1, LAMA2, LAMA3, LAMA4,
LAMA5, LAMB1, LAMB2, LAMB3, LAMB4, LAMC1, LAMC2, LAMC3, LAMP1, LAMP2, LAMP3, LAMP5, LAMTOR1, LAMTOR2, LAMTOR3, LAMTOR4, LAMTOR5, LANCL1, LANCL2, LANCL3, LAP3, LAPTM4A, LAPTM4B, LAPTM5, LARGE1,
LARGE2, LARP1, LARP1B, LARP4, LARP4B, LARP6, LARP7, LARS1, LARS2, LAS1L, LASP1, LAT, LAT2, LATS2, LAX1, LAYN, LBH, LBP, LBR, LBX1, LBX2, LCA5, LCA5L, LCE1A, LCE1B,
LCE1C, LCE1D, LCE1E, LCE1F, LCE2A, LCE2B, LCE2C, LCE2D, LCE3A, LCE3B, LCE3C, LCE3D, LCE3E, LCE4A, LCE5A, LCK, LCLAT1, LCMT1, LCMT2, LCN1, LCN10, LCN12, LCN15, LCN2, LCN8,
LCN9, LCNL1, LCOR, LCORL, LCP1, LCP2, LCT, LCTL, LDAF1, LDAH, LDB1, LDB2, LDB3, LDHA, LDHAL6A, LDHAL6B, LDHB, LDHC, LDHD, LDLR, LDLRAD1, LDLRAD2, LDLRAD3, LDLRAD4, LDLRAP1,
LDOC1, LEAP2, LECT2, LEF1, LEFTY1, LEFTY2, LEKR1, LELP1, LEMD1, LEMD2, LEMD3, LENEP, LENG1, LENG8, LEO1, LEP, LEPR, LEPROTL1, LETM1, LETM2, LETMD1, LFNG, LGALS1, LGALS12, LGALS13,
LGALS14, LGALS2, LGALS3, LGALS3BP, LGALS4, LGALS7B, LGALS8, LGALS9, LGI1, LGI2, LGI3, LGI4, LGMN, LGR4, LGR5, LGR6, LGSN, LGTN, LHB, LHCGR, LHFPL1, LHFPL3, LHFPL4, LHFPL5, LHFPL7,
LHPP, LHX1, LHX2, LHX3, LHX4, LHX5, LHX6, LHX8, LHX9, LIAS, LIAT1, LIF, LIFR, LIG1, LIG3, LIG4, LILRA3, LILRA5, LILRA6, LILRB1, LILRB4, LILRB5, LILRP1, LIM2, LIMA1,
LIMCH1, LIMD1, LIMD2, LIMK1, LIMK2, LIMS1, LIMS2, LIN28A, LIN28B, LIN37, LIN52, LIN54, LIN7A, LIN7B, LIN7C, LIN9, LINC00029, LINC00158, LINC00173, LINC00174, LINC00301, LINC00303, LINC00304, LINC00305, LINC00311,
LINC00313, LINC00314, LINC00315, LINC00319, LINC00324, LINC00336, LINC00467, LINC00470, LINC00471, LINC00482, LINC01465, LINC01547, LINC01558, LINC01559, LINC01565, LINC01587, LINC01588, LINC01599, LINC01600, LINC02694, LINC02870, LINC02872, LINC02873, LINC02875, LINC02897,
LINC02903, LINC02908, LINC02913, LINC02914, LINC02915, LINC03040, LINC03042, LINC03124, LINGO2, LINGO4, LINS1, LIPA, LIPC, LIPE, LIPF, LIPG, LIPH, LIPI, LIPJ, LIPT1, LIPT2, LITAF, LIX1, LIX1L, LKAAEAR1,
LLGL1, LLPH, LMAN1, LMAN1L, LMAN2, LMAN2L, LMBR1, LMBR1L, LMBRD1, LMBRD2, LMCD1, LMF1, LMF2, LMLN, LMNA, LMNB1, LMNB2, LMNTD1, LMNTD2, LMO1, LMO2, LMO3, LMO4, LMO7, LMOD1,
LMOD3, LMTK2, LMX1A, LMX1B, LNPEP, LNPK, LNX1, LNX2, LONP1, LONP2, LONRF1, LONRF2, LONRF3, LORICRIN, LOX, LOXHD1, LOXL1, LOXL2, LOXL3, LOXL4, LPAR1, LPAR2, LPAR3, LPAR4, LPAR5,
LPAR6, LPCAT1, LPCAT2, LPCAT4, LPGAT1, LPIN1, LPIN2, LPIN3, LPL, LPO, LPP, LPXN, LRAT, LRATD1, LRATD2, LRBA, LRCH1, LRCH2, LRCH3, LRCH4, LRFN2, LRFN3, LRFN4, LRFN5, LRG1,
LRGUK, LRIF1, LRIG1, LRIG2, LRIG3, LRIT1, LRIT2, LRIT3, LRMDA, LRP10, LRP11, LRP12, LRP1B, LRP2, LRP2BP, LRP3, LRP4, LRP5, LRP5L, LRP6, LRP8, LRPAP1, LRPPRC, LRR1, LRRC1,
LRRC10, LRRC14, LRRC15, LRRC17, LRRC18, LRRC19, LRRC2, LRRC20, LRRC23, LRRC24, LRRC25, LRRC26, LRRC27, LRRC28, LRRC3, LRRC31, LRRC32, LRRC34, LRRC36, LRRC37A, LRRC37A2, LRRC37A3, LRRC37B, LRRC39, LRRC3B,
LRRC4, LRRC40, LRRC41, LRRC42, LRRC43, LRRC45, LRRC46, LRRC47, LRRC49, LRRC4C, LRRC52, LRRC55, LRRC56, LRRC57, LRRC59, LRRC61, LRRC66, LRRC7, LRRC71, LRRC73, LRRC74A, LRRC75A, LRRC75B, LRRC8A, LRRC8B,
LRRC8C, LRRC8D, LRRC8E, LRRC9, LRRCC1, LRRFIP1, LRRFIP2, LRRIQ1, LRRIQ3, LRRK1, LRRN1, LRRN2, LRRN3, LRRN4, LRRN4CL, LRRTM1, LRRTM2, LRRTM3, LRRTM4, LRSAM1, LRTM1, LRTOMT, LRWD1, LSAMP, LSG1,
LSM1, LSM10, LSM12, LSM14A, LSM14B, LSM2, LSM3, LSM4, LSM5, LSM6, LSM7, LSM8, LSMEM1, LSMEM2, LSP1, LSR, LSS, LST1, LTA, LTA4H, LTAP1, LTB, LTB4R, LTBP1, LTBP2,
LTBP3, LTBP4, LTBR, LTC4S, LTF, LTK, LTN1, LTO1, LTV1, LUC7L, LUC7L2, LUC7L3, LUM, LURAP1, LURAP1L, LUZP1, LUZP2, LUZP4, LVRN, LXN, LY6D, LY6E, LY6G5B, LY6G5C, LY6G6C,
LY6G6D, LY6G6E, LY6G6F, LY6H, LY6K, LY6S-AS1, LY75, LY86, LY9, LY96, LYAR, LYG1, LYG2, LYL1, LYLDT1, LYN, LYNX1, LYPD1, LYPD2, LYPD3, LYPD4, LYPD5, LYPD6, LYPD6B, LYPLA1,
LYPLA2, LYPLAL1, LYRM1, LYRM2, LYRM7, LYSMD1, LYSMD2, LYSMD4, LYST, LYVE1, LYZ, LYZL1, LYZL4, LYZL6, LZIC, LZTFL1, LZTR1, LZTS1, LZTS2, M1AP, M6PR, MAB21L1, MAB21L3, MAB21L4, MACC1,
MACF1, MACIR, MACROD1, MACROD2, MACROH2A1, MACROH2A2, MAD1L1, MAD2L1, MAD2L1BP, MAD2L2, MADCAM1, MADD, MAEA, MAEL, MAF, MAF1, MAFA, MAFB, MAFF, MAFG, MAFK, MAG, MAGEA1, MAGEA10, MAGEA11,
MAGEA2B, MAGEA4, MAGEA5P, MAGEA6, MAGEA8, MAGEA9, MAGEB10, MAGEB18, MAGEB2, MAGEB3, MAGEB4, MAGEB6, MAGEC1, MAGEC2, MAGEC3, MAGED1, MAGED2, MAGED4, MAGEE1, MAGEE2, MAGEF1, MAGEH1, MAGEL2, MAGI1, MAGI2,
MAGI3, MAGIX, MAGOH, MAGOHB, MAGT1, MAIP1, MAK, MAK16, MAL, MAL2, MALL, MALSU1, MALT1, MAMDC2, MAMDC4, MAML1, MAML2, MAML3, MAMLD1, MAMSTR, MAN1A1, MAN1A2, MAN1B1, MAN1C1, MAN2A1,
MAN2A2, MAN2B2, MAN2C1, MANBA, MANBAL, MANEA, MANEAL, MANF, MANSC1, MAOA, MAOB, MAP1A, MAP1B, MAP1LC3A, MAP1LC3B, MAP1LC3C, MAP1S, MAP2, MAP2K1, MAP2K2, MAP2K3, MAP2K4, MAP2K5, MAP2K6, MAP2K7,
MAP3K10, MAP3K11, MAP3K12, MAP3K13, MAP3K14, MAP3K15, MAP3K19, MAP3K2, MAP3K3, MAP3K4, MAP3K5, MAP3K6, MAP3K7, MAP3K7CL, MAP3K8, MAP3K9, MAP4, MAP4K1, MAP4K3, MAP4K4, MAP4K5, MAP6, MAP6D1, MAP7, MAP7D1,
MAP7D2, MAP9, MAPDA, MAPK1, MAPK10, MAPK11, MAPK12, MAPK13, MAPK14, MAPK15, MAPK1IP1L, MAPK3, MAPK4, MAPK6, MAPK7, MAPK8, MAPK8IP1, MAPK8IP2, MAPK8IP3, MAPK9, MAPKAP1, MAPKAPK2, MAPKAPK3, MAPKAPK5, MAPKBP1,
MAPRE1, MAPRE2, MAPRE3, MAPT, MARCHF1, MARCHF10, MARCHF2, MARCHF3, MARCHF4, MARCHF5, MARCHF6, MARCHF7, MARCHF8, MARCHF9, MARCKS, MARCKSL1, MARCO, MARF1, MARK1, MARK2, MARK3, MARK4, MARS1, MARS2, MARVELD1,
MARVELD2, MARVELD3, MAS1, MAS1L, MASP1, MASP2, MAST1, MAST2, MAST4, MASTL, MAT1A, MAT2A, MAT2B, MATCAP2, MATK, MATN1, MATN2, MATN3, MATN4, MATR3, MAU2, MAVS, MAX, MAZ, MB,
MB21D2, MBD1, MBD2, MBD3, MBD3L1, MBD3L2, MBD4, MBD5, MBD6, MBIP, MBL2, MBLAC1, MBLAC2, MBNL1, MBNL2, MBNL3, MBOAT2, MBOAT7, MBP, MBTD1, MBTPS1, MBTPS2, MC2R, MC3R, MC4R,
MC5R, MCAM, MCAT, MCC, MCCC1, MCCC2, MCCD1, MCEE, MCEMP1, MCF2, MCF2L, MCF2L2, MCFD2, MCHR1, MCHR2, MCL1, MCM10, MCM2, MCM3, MCM3AP, MCM4, MCM5, MCM6, MCM7, MCM8,
MCM9, MCMBP, MCMDC2, MCOLN1, MCOLN2, MCOLN3, MCPH1, MCRIP1, MCRIP2, MCRS1, MCTP1, MCTP2, MCU, MCUB, MCUR1, MDC1, MDFI, MDFIC, MDGA1, MDGA2, MDH1, MDH1B, MDH2, MDK, MDM2,
MDM4, MDN1, ME1, ME2, ME3, MEA1, MEAF6, MEAK7, MECOM, MECP2, MECR, MED1, MED10, MED11, MED12, MED12L, MED13, MED13L, MED14, MED15, MED16, MED17, MED18, MED19, MED20,
MED21, MED22, MED23, MED24, MED25, MED26, MED27, MED28, MED29, MED30, MED31, MED4, MED6, MED7, MED8, MED9, MEDAG, MEF2A, MEF2C, MEF2D, MEFV, MEGF10, MEGF11, MEGF8, MEIOB,
MEIS1, MEIS2, MEIS3, MELK, MELTF, MEMO1, MEN1, MEOX1, MEOX2, MEP1A, MEP1B, MEPCE, MEPE, MERTK, MESD, MESP1, MEST, MET, METAP1, METAP2, METRN, METRNL, METTL1, METTL13, METTL14,
METTL15, METTL16, METTL17, METTL18, METTL21A, METTL21C, METTL22, METTL24, METTL25, METTL25B, METTL27, METTL2A, METTL2B, METTL3, METTL4, METTL5, METTL6, METTL8, METTL9, MEX3B, MEX3C, MEX3D, MFAP1, MFAP2, MFAP3,
MFAP3L, MFAP4, MFAP5, MFF, MFGE8, MFHAS1, MFN1, MFN2, MFNG, MFRP, MFSD1, MFSD11, MFSD12, MFSD2A, MFSD6, MFSD6L, MFSD8, MGAM, MGARP, MGAT1, MGAT2, MGAT3, MGAT4A, MGAT4B, MGAT4C,
MGAT5, MGAT5B, MGLL, MGME1, MGMT, MGP, MGRN1, MGST1, MGST2, MGST3, MIA, MIA2, MIB1, MIB2, MICA, MICAL1, MICAL2, MICALL1, MICALL2, MICB, MICOS10, MICOS13, MICU1, MICU2, MICU3,
MID1, MID1IP1, MID2, MIDEAS, MIDN, MIEF1, MIEN1, MIER1, MIER2, MIER3, MIF, MIF4GD, MIGA1, MIGA2, MIMS1, MIMS2, MINAR1, MINDY1, MINDY2, MINDY3, MINDY4, MINK1, MINPP1, MIOS, MIOX

Study: PMID:19341462
